microRNA: hsa-miR-34a-5p
Species: Homo sapiens
Database: ENCORI (starBase), predicted sites supported by Argonaute CLIP-seq

Targets (1734):
AAGAB, AASDHPPT, ABCF3, ABHD12, ABHD4, ABI2, ABL1, ABLIM1, ABLIM3, AC000093.1, AC007192.1, AC008763.3, AC009690.1, AC011530.1, AC022384.1, AC027796.3, AC068946.2, AC091551.1, AC093512.2, AC124312.1, AC131160.1, AC132217.2, ACBD3, ACKR3, ACSL4,
ACTN2, ACTN4, ACTR8, ACVR2B, ACVRL1, ADAM10, ADAM11, ADAM12, ADAM15, ADAM19, ADAMTS1, ADAMTS4, ADAMTS9, ADAT1, ADCY1, ADCY6, ADCY9, ADD2, ADGRE5, ADGRL1, ADIPOR2, ADNP, ADO, AEN, AFDN,
AFF2, AFF4, AGRN, AGT, AGTRAP, AHNAK, AIF1L, AK4, AKAP1, AKAP13, AKIRIN2, AKTIP, AL121758.1, AL133500.1, AL136295.5, AL157935.2, AL162417.1, AL591806.2, ALAD, ALDH1A2, ALDH3B2, ALDOA, ALG3, ALPK3, AMER1,
AMOTL2, AMPD2, AMZ2, ANAPC11, ANGEL1, ANK2, ANK3, ANKRD1, ANKRD10, ANKRD11, ANKRD12, ANKRD13A, ANKRD13B, ANKRD17, ANKRD52, ANKS1A, ANP32A, ANP32B, ANXA5, AP001931.2, AP002748.5, AP002990.1, AP1G1, AP1S2, AP3S2,
APH1A, API5, APLP2, APOB, APOLD1, AREL1, ARF3, ARF6, ARFGEF3, ARGLU1, ARHGAP1, ARHGAP25, ARHGAP29, ARHGAP30, ARHGAP35, ARHGDIA, ARHGDIB, ARHGEF3, ARID1A, ARID1B, ARID2, ARID3A, ARID3B, ARID4A, ARID4B,
ARK2N, ARL5B, ARL6IP1, ARL8B, ARMC6, ARMC7, ARPC5, ARPP19, ARRDC3, ARSB, ARSJ, ASAP1, ASB1, ASB6, ASCC3, ASH1L, ASH2L, ASPNAT, ASXL2, ATF7, ATG13, ATG2A, ATG5, ATG9A, ATL2,
ATM, ATMIN, ATP11C, ATP13A3, ATP1A2, ATP1B1, ATP1B3, ATP2B4, ATP5F1D, ATP5IF1, ATP6V0A2, ATP6V0B, ATP7B, ATP9A, ATR, ATXN2L, ATXN7, ATXN7L3, ATXN7L3B, AXIN2, AXL, AZI2, B3GAT3, B4GALT1, B4GALT2,
BABAM2, BAG3, BAK1, BASP1, BAX, BAZ2A, BBC3, BBS1, BCAS3, BCL11B, BCL2, BCL2L1, BCL2L13, BCL7B, BCL9L, BICD1, BIRC5, BLTP3A, BLZF1, BMF, BMPR2, BPNT2, BPTF, BRD4, BRPF1,
BRPF3, BSN, BTBD2, BTBD3, BTG2, BTRC, C11orf68, C12orf57, C1orf159, C22orf39, C2CD2, C2CD5, C2orf69, C5orf24, CACFD1, CACNA1E, CACUL1, CALCRL, CALD1, CAMKK1, CAMTA1, CAMTA2, CAP1, CAPNS1, CAPRIN2,
CARM1, CASKIN2, CASP2, CASP7, CAV2, CAVIN1, CBFB, CBLN4, CBX2, CBX3, CBX6, CBX8, CC2D1B, CCDC117, CCDC43, CCDC50, CCDC69, CCL22, CCN1, CCN5, CCNA2, CCND1, CCND2, CCNE2, CCNG1,
CCNK, CCNL2, CCP110, CD151, CD200, CD276, CD47, CD59, CD68, CDC14B, CDC23, CDC25A, CDC37, CDC42SE1, CDC42SE2, CDC7, CDIP1, CDK18, CDK19, CDK6, CDKN1B, CDKN1C, CDKN2A, CDON, CDS2,
CDV3, CELF2, CELF6, CELSR2, CELSR3, CENPX, CEP55, CERK, CERS2, CERS6, CFLAR, CGGBP1, CHAMP1, CHD1, CHD5, CHERP, CHST12, CHST3, CHST9, CHTF8, CHTOP, CIC, CIRBP, CITED1, CITED2,
CKAP2, CKAP4, CLCN3, CLDN1, CLDN12, CLINT1, CLIP3, CLOCK, CMIP, CMTM4, CMTR1, CNOT4, CNOT6, CNP, CNST, CNTNAP1, COG3, COL18A1, COL2A1, COL4A2, COL7A1, COLGALT1, COMMD9, COPB1, COPS7B,
COPZ1, CORO1C, CORO2B, COX7A2, CPA4, CPD, CPEB2, CPEB3, CPSF4, CPSF6, CPSF7, CRABP2, CREB1, CREB3L2, CREB5, CREBBP, CREBRF, CREG1, CRK, CRTC2, CRTC3, CSDC2, CSF1, CSNK1A1, CSNK2A2,
CSRP1, CSRP3, CST3, CTCF, CTDSP2, CTDSPL, CTNND1, CTNND2, CTPS1, CTSA, CTSB, CTTNBP2NL, CUEDC1, CUX1, CXCL12, CYB561A3, CYBRD1, CYREN, CYRIB, DAAM1, DAG1, DBN1, DBNL, DCAF10, DCAF5,
DCAF7, DCBLD2, DCTN5, DCUN1D4, DDB1, DDN, DDX10, DDX17, DDX21, DDX47, DDX6, DENND1A, DENND5A, DEPP1, DERPC, DFFA, DGCR2, DGKZ, DHCR24, DHCR7, DHRS13, DHTKD1, DHX40, DICER1, DIP2B,
DIXDC1, DKK1, DMWD, DMXL2, DNAJB1, DNAJC13, DNAJC14, DNAJC4, DNAJC5, DNM1L, DNMBP, DOCK9, DOLPP1, DORIP1, DPAGT1, DPP3, DR1, DRC4, DSTYK, DTX3L, DUSP3, DYNC1H1, DYRK2, E2F3, E2F4,
E2F5, ECE1, ECEL1, ECHDC3, ECI1, EDEM3, EDIL3, EEF1B2, EEF1G, EEIG1, EFCAB14, EFHD2, EFNA3, EFNB1, EGLN2, EHD2, EI24, EIF2AK1, EIF2AK4, EIF4A1, EIF4EBP2, EIF4G1, ELAVL2, ELL2, ELMO1,
ELMOD1, EMC1, EMP1, EMSY, ENTPD4, EP300, EPB41, EPHA4, ERBB2, ERBB3, ERBIN, ERC1, ERGIC1, ERLIN1, ERMP1, ERN1, ERP29, ESPL1, ESYT2, ETNK1, ETS1, EVI5L, EXOC7, EXOSC6, F11R,
FABP3, FAM111B, FAM114A1, FAM120A, FAM120AOS, FAM167A, FAM169A, FAM171A1, FAM199X, FAM219A, FAM222B, FAM53C, FAM76A, FAM89A, FANCA, FANCD2, FANCI, FASN, FBN1, FBXO46, FCHSD2, FDFT1, FGB, FGD1, FGFR1,
FGFRL1, FIGN, FKBP1A, FKBP1B, FKBP8, FKBP9, FLNC, FLOT2, FMNL2, FMNL3, FNBP1L, FNDC3B, FOSL1, FOXK1, FOXK2, FOXM1, FOXN2, FOXN3, FOXP1, FOXP2, FOXP4, FOXRED2, FPGS, FRK, FRMD4A,
FSD1L, FSTL1, FSTL3, FSTL4, FUBP1, FXN, FYCO1, FYRD1, FZD1, FZD5, FZR1, G3BP1, GABARAPL2, GALNT2, GALNT7, GAS1, GATA3, GATA4, GATAD1, GATAD2A, GBF1, GCH1, GCLM, GDAP1, GDI1,
GFAP, GFRA1, GID8, GIGYF1, GINS3, GJC1, GLCE, GLO1, GLRX5, GLS, GLTP, GLUL, GM2A, GMFB, GMNN, GNAI2, GNAL, GNAQ, GNAS, GNG12, GNL3L, GNPTAB, GOLPH3, GOLPH3L, GOLT1B,
GON4L, GORASP2, GOSR1, GOSR2, GPALPP1, GPATCH8, GPR107, GPSM2, GPX3, GPX8, GRAMD2A, GRB10, GRB2, GRHL2, GRIN1, GRK3, GRM2, GRSF1, GSE1, GSN, GSPT2, GTF2A1, GTF2F1, GTF3C4, GTPBP4,
H2AZ2, HACE1, HAS3, HCFC1, HCN3, HDAC1, HDLBP, HECTD1, HGH1, HGS, HID1, HIF1AN, HIKESHI, HIP1R, HIPK1, HIPK2, HIRA, HK1, HMGCS1, HMGN4, HMMR, HNF4A, HNRNPA1, HNRNPA3, HNRNPC,
HNRNPH2, HNRNPUL1, HNRNPUL2, HOOK3, HOXA13, HOXB8, HOXC8, HPCAL1, HPCAL4, HPSE, HS2ST1, HSD11B1L, HSD17B10, HSPA13, HSPB6, HSPG2, HTRA1, HUWE1, HYCC2, ICAM1, ICMT, IDH1, IDH3A, IDH3G, IFI35,
IFNAR1, IFNLR1, IGF1R, IGF2, IGF2BP3, IGFBP1, IGFBP3, IGFBP5, IGSF3, IKZF5, IL17RD, IL1R1, IL2RB, IL6R, ILF3, IMPDH1, INHBB, INPP4A, INSIG1, INTS7, INTS8, IQGAP1, IRAK3, IRF2BP2, IRF4,
IRGQ, ITCH, ITGA6, ITPKB, ITSN1, JADE2, JAG1, JAG2, JAM3, JARID2, JCAD, JMJD1C, JMJD4, JPH1, JPT2, JRK, JUP, KANK2, KANSL2, KANSL3, KAT14, KBTBD6, KCND3, KCNJ8, KCNK6,
KCNMA1, KCNRG, KCTD10, KCTD13, KCTD17, KDM6B, KDM7A, KIAA0040, KIAA0319L, KIAA1191, KIAA1217, KIAA1549, KICS2, KIF20A, KIF5A, KLC2, KLF4, KLHDC3, KLHL12, KLRC4-KLRK1, KLRK1, KMT2A, KMT2D, KPNA4, KPNA6,
KRAS, KREMEN1, KRT80, KSR2, KTN1, LAMB2, LAMC1, LARP4, LARP4B, LASP1, LATS2, LCLAT1, LCP1, LDHA, LDLR, LDOC1, LEF1, LETM1, LGMN, LGR4, LHX2, LIMA1, LIMCH1, LIMD1, LIMD2,
LIMK2, LINGO1, LITAF, LLPH, LMBR1L, LMNB2, LNPK, LNX2, LONRF1, LONRF2, LONRF3, LPCAT3, LPGAT1, LPIN1, LPP, LRP1, LRP10, LRP6, LRPAP1, LRRC40, LRRC58, LRRC8A, LRSAM1, LTA4H, LTBR,
LUM, LYPD3, LYPLAL1, LYSMD3, LYST, LZTS3, M6PR, MACF1, MAGEA12, MAGEA2, MAGEA2B, MAGI1, MAGT1, MAK16, MAML1, MAN2A2, MAP1A, MAP2, MAP2K1, MAP2K3, MAP3K11, MAP3K14, MAP3K2, MAP3K7, MAP4K4,
MAP6D1, MAP7D3, MAP9, MAPRE2, MARCHF8, MARCKS, MARCKSL1, MARVELD1, MARVELD2, MAST3, MBD3, MBD6, MBOAT1, MBP, MCAM, MCFD2, MCL1, MCM2, MCM6, MDM4, MED13, MED15, MED19, MEF2D, MEGF10,
MESP1, MEST, MET, METTL16, MEX3A, MEX3C, MFAP4, MFHAS1, MFN2, MFSD12, MFSD2B, MGAT1, MGAT4A, MICALL1, MID1, MIDEAS, MIER2, MIER3, MIMS1, MINK1, MKLN1, MKNK2, MLEC, MLLT3, MLST8,
MLXIP, MMS19, MOAP1, MOB1B, MOCS2, MORC2, MOV10, MPEG1, MPHOSPH6, MPI, MPP2, MPRIP, MPV17L2, MRGBP, MRPL10, MRPL33, MRPS7, MSANTD3-TMEFF1, MSI1, MTA2, MTAP, MTCL1, MTCL2, MTDH, MTF1,
MTHFR, MTMR10, MTMR12, MTMR2, MTMR9, MTURN, MTUS1, MTX3, MYADM, MYC, MYCBP2, MYCN, MYH9, MYL9, MYO18A, MYO5A, MYRF, MZB1, N4BP1, NAA50, NAB1, NAGPA, NAMPT, NAP1L2, NAP1L5,
NARF, NAV1, NAV2, NAV3, NBL1, NBN, NBR1, NCDN, NCEH1, NCK2, NCOA1, NCOA4, NCOA6, NCOR2, NDC1, NDOR1, NDRG1, NDST1, NECTIN1, NEDD4, NEDD4L, NEDD8, NEMP1, NEO1, NETO2,
NF1, NFAT5, NFE2L1, NFIX, NFKBIA, NFYC, NHERF1, NIN, NIPSNAP1, NISCH, NKAPD1, NKX3-1, NLK, NOL4L, NOLC1, NONO, NOP56, NOTCH1, NOTCH2, NPHP3, NPHP3-ACAD11, NPLOC4, NPNT, NRBP2, NRN1,
NRXN3, NSA2, NSD1, NSD2, NT5C2, NT5DC2, NTN4, NUB1, NUDCD3, NUDT3, NUDT8, NUFIP2, NUMA1, NUMB, NUMBL, NUP188, NUP210, NUP214, NUP43, NUP50, NUP62, OAS3, OAZ2, OBSCN, OGDH,
OGT, ORMDL3, OTULIN, OVOL1, OXSR1, P3H2, P4HA2, PACS1, PAFAH1B2, PAG1, PAICS, PAK1, PAK1IP1, PALD1, PALLD, PALM2AKAP2, PALS1, PAN3, PAPOLA, PAQR3, PARD6B, PARVA, PATZ1, PAXIP1, PCDH1,
PCDH11X, PCDHGA1, PCDHGA10, PCDHGA11, PCDHGA12, PCDHGA2, PCDHGA3, PCDHGA4, PCDHGA5, PCDHGA6, PCDHGA7, PCDHGA8, PCDHGA9, PCDHGB1, PCDHGB2, PCDHGB3, PCDHGB4, PCDHGB5, PCDHGB6, PCDHGB7, PCDHGC3, PCDHGC4, PCDHGC5, PCF11, PCLO,
PCNX3, PCNX4, PCSK7, PCYOX1, PDCD10, PDCD4, PDE4B, PDE7A, PDGFB, PDGFRA, PDSS1, PDXK, PEA15, PEAK1, PEG10, PER2, PET117, PFKFB3, PGAM1, PGAP1, PGAP3, PGAP4, PGD, PGM2L1, PGRMC2,
PHACTR4, PHETA1, PHF19, PHF6, PHKB, PHLPP2, PI4KB, PIAS1, PID1, PIF1, PIGQ, PIGT, PIK3CB, PIK3R2, PIK3R6, PIKFYVE, PINK1, PIP4K2A, PIP4P2, PIP5K1A, PJA2, PKIA, PLAGL2, PLCB1, PLCG1,
PLCXD3, PLEKHA1, PLEKHA5, PLEKHB2, PLEKHH2, PLOD1, PLP2, PLPP3, PLPP5, PLSCR3, PLXNA2, PLXNA3, PMEPA1, PML, PNPLA3, PNPLA8, PNRC2, PODXL, POGZ, POLL, POLR2G, POMGNT1, PON2, POU2F1, PPARD,
PPARG, PPARGC1B, PPFIA1, PPIG, PPIL2, PPM1A, PPM1F, PPM1L, PPP1CC, PPP1R12B, PPP1R15B, PPP1R16A, PPP1R3E, PPP1R9B, PPP2R5C, PPP2R5D, PPP3R1, PPP4R1, PPP4R2, PPP4R3A, PPP6C, PPP6R2, PRDM1, PRDM13, PRDM16,
PREB, PREPL, PRG4, PRKAA2, PRKACB, PRKCB, PRKCH, PRKCSH, PRKX, PRLR, PROSER3, PROX1, PRPF38B, PRPS1, PRR12, PRRC2C, PRSS21, PRXL2A, PSD3, PSMB6, PSME3, PTAR1, PTCD1, PTGES2, PTGFRN,
PTP4A2, PTPA, PTPN4, PTPRE, PTPRG, PUM1, PUM2, PURB, PVR, PXDN, PXN, PYGB, PYGO2, QARS1, QPRT, RAB11FIP2, RAB1B, RAB21, RAB29, RAB31, RAB36, RAB3B, RAB3C, RAB5IF, RAB6B,
RAD23B, RAD9A, RAF1, RAI14, RALA, RALGDS, RALY, RANGAP1, RAP1GDS1, RAPGEF5, RAPH1, RARA, RASGRP3, RASSF5, RB1, RBBP7, RBFOX2, RBM23, RBM24, RBM33, RBMS2, RC3H1, RCC2, RCOR3, RDH11,
RDX, RECK, REEP5, RELN, REPIN1, REST, RETREG1, RFLNB, RFX1, RFX3, RGCC, RGMB, RGS4, RHBDD1, RHEB, RHOB, RHOBTB3, RHOJ, RHOT2, RHPN1, RIT1, RLIG1, RNF125, RNF145, RNF152,
RNF166, RNF169, RNF213, RNF220, RNF24, RNF31, RNF34, RNF38, RNF41, RNF44, RNF8, ROCK2, ROGDI, RPIA, RPL3, RPL32, RPL36, RPL37A, RPRD1B, RPS10-NUDT3, RPS23, RPS6KA4, RPUSD1, RRAGD, RRAS,
RRAS2, RRM2, RRP1B, RRP36, RTF1, RTL6, RTL8A, RTL8B, RTL8C, RTN4, RTTN, RUSF1, RUVBL2, RXRA, RXYLT1, SACM1L, SACS, SAMD4A, SAMD4B, SAP30BP, SAR1A, SAT1, SATB1, SATB2, SCD,
SCD5, SCMH1, SCML2, SCN2A, SDC1, SDHC, SEC13, SEC16A, SEC22C, SEC24C, SEC61A1, SEH1L, SELENON, SEMA3A, SEMA4B, SEMA4C, SEMA5B, SEMA6A, SEMA6D, SENP1, SEPTIN11, SEPTIN3, SEPTIN5, SEPTIN9, SERINC1,
SERINC2, SERPINB2, SERPINE1, SESN2, SETD1A, SETD4, SETD7, SF1, SF3A1, SF3A2, SF3B3, SFMBT2, SFT2D1, SFT2D3, SFXN2, SFXN5, SGPP1, SGTA, SH3BP2, SH3BP5L, SH3GL1, SH3PXD2A, SH3PXD2B, SHANK3, SHMT1,
SHMT2, SHOC2, SHPK, SIAE, SIK2, SIRT1, SKI, SKIC8, SLC16A1, SLC19A2, SLC1A3, SLC25A13, SLC25A22, SLC25A23, SLC25A36, SLC25A44, SLC26A1, SLC27A4, SLC29A1, SLC29A4, SLC2A8, SLC30A7, SLC30A9, SLC31A1, SLC35D1,
SLC35D2, SLC35G2, SLC36A1, SLC37A3, SLC38A1, SLC38A12, SLC39A10, SLC39A3, SLC44A2, SLC48A1, SLC4A7, SLC5A3, SLC66A2, SLC6A6, SLC6A9, SLC71A2, SLC7A1, SLC7A6, SLC7A6OS, SLX9, SMAD4, SMAD7, SMARCC1, SMC1A, SMPD1,
SMU1, SMYD1, SNAI1, SNAP29, SNAPC1, SNCA, SNCG, SNIP1, SNRNP70, SNRPN, SNTB2, SNURF, SNX12, SNX13, SNX5, SOCS4, SOCS6, SON, SORBS1, SOX4, SOX9, SP1, SPATA2, SPEN, SPPL3,
SPSB4, SPTBN2, SPTLC2, SPTY2D1, SRC, SRGAP2, SRP14, SRPK2, SRPRA, SRPRB, SRRM4, SRXN1, SS18, SSR2, SSR3, ST6GALNAC6, ST8SIA3, STAC, STAG2, STARD4, STAT3, STC1, STEAP2, STEEP1, STING1,
STK25, STK35, STK38L, STK39, STMP1, STOM, STRAP, STRN3, STX17, STX1A, STX6, SUCO, SULF2, SUN1, SUPT16H, SUPT6H, SURF4, SURF6, SV2A, SV2B, SVIL, SVIP, SWAP70, SYAP1, SYNGR1,
SYNGR2, SYNPO, SYT1, SYT11, SYT4, SYVN1, SZRD1, TAB2, TACC1, TACSTD2, TAF3, TAF8, TAGAP, TANC2, TAOK1, TAOK2, TARBP2, TATDN2, TAX1BP3, TBC1D13, TBC1D2, TBC1D22A, TBC1D25, TBC1D2B, TBC1D5,
TBL1XR1, TBX2, TCF12, TCF19, TCF4, TEAD3, TENT4A, TENT5A, TEP1, TEX261, TFAP2A, TFRC, TGFBI, TGFBR1, TGFBR2, TGFBR3, TGIF2, TGIF2-RAB5IF, TGM2, TGS1, THBD, THBS1, THEM6, TICAM1, TIMM10,
TIMM10B, TIMM13, TIMM17B, TIMM8A, TIMP3, TIRAP, TLE1, TM4SF1, TM7SF3, TM9SF2, TM9SF3, TM9SF4, TMBIM1, TMED10, TMED8, TMEFF1, TMEM109, TMEM129, TMEM130, TMEM164, TMEM167A, TMEM167B, TMEM170A, TMEM181, TMEM184B,
TMEM214, TMEM25, TMEM250, TMEM256-PLSCR3, TMEM259, TMEM33, TMEM43, TMEM63A, TMEM79, TMEM80, TMSB10, TMUB2, TNFAIP1, TNFAIP8, TNKS, TNPO1, TNRC18, TNRC6B, TNS3, TOB2, TOLLIP, TOMM7, TOP2B, TOPORS, TOR1A,
TP53I11, TP53INP1, TP53INP2, TPD52, TPI1, TPP1, TPPP, TPRN, TRAFD1, TRANK1, TRAPPC5, TRAPPC6B, TRIB2, TRIM13, TRIM2, TRIM32, TRIM33, TRIM35, TRIM37, TRIM41, TRIM54, TRIO, TRNP1, TSEN15, TSKU,
TSN, TSPAN14, TSPYL1, TSTD2, TTC19, TTL, TTLL7, TTN, TTPAL, TTYH3, TUFT1, TULP4, TXN2, TXNIP, UBA1, UBA3, UBAC2, UBALD2, UBAP2L, UBE2G1, UBE2K, UBE2L3, UBE2O, UBE2QL1, UBE2R2,
UBE2W, UBE2Z, UBL3, UBL4A, UBN1, UBN2, UBP1, UBR1, UBR4, UBTF, UBXN2B, UBXN7, UGCG, UNC13B, UNG, UQCC6, USF1, USF3, USP15, USP22, USP3, USP31, USP47, USP49, USP54,
USP7, VAC14, VAMP2, VAMP3, VAT1, VCF1, VCL, VEGFA, VGLL4, VKORC1L1, VOPP1, VPS37B, VPS39, VPS41, VPS4A, VPS72, VTI1B, VWA1, WASF1, WASF2, WASHC5, WASL, WDFY3, WDR41, WDTC1,
WIPI2, WSB2, WTAP, XBP1, XIRP1, XPC, XPO4, XPO7, XPR1, XYLB, YPEL1, YTHDF1, YWHAG, YWHAZ, YY1, YY1AP1, ZBED3, ZBED6, ZBTB10, ZBTB20, ZBTB34, ZBTB38, ZBTB5, ZC3H11A, ZC3H15,
ZC3H4, ZC3H7A, ZC3H7B, ZCCHC24, ZDHHC16, ZDHHC3, ZDHHC8, ZER1, ZFHX3, ZFHX4, ZFP36, ZFPM1, ZHX2, ZHX3, ZIC5, ZMAT3, ZMPSTE24, ZMYM3, ZMYM4, ZMYND11, ZMYND8, ZNF142, ZNF148, ZNF207, ZNF264,
ZNF275, ZNF281, ZNF282, ZNF304, ZNF367, ZNF395, ZNF428, ZNF501, ZNF512B, ZNF513, ZNF518B, ZNF532, ZNF561, ZNF605, ZNF623, ZNF644, ZNF652, ZNF710, ZNF783, ZNF789, ZNF800, ZNF831, ZNFX1, ZNRF1, ZNRF3,
ZSCAN2, ZSCAN29, ZSCAN9, ZSWIM1, ZSWIM4, ZXDB, ZYG11B, ZYX, ZZZ3
